Prader-Willi syndrome
Xenopus tropicalis, Alliance of Genome Resources disease annotations

A chromosomal disease that is characterized by weak muscle tone, feeding difficulties, poor growth, and delayed development. Beginning in childhood, affected individuals develop an insatiable appetite, which leads to chronic overeating and obesity.

Identifier: DOID:11983
Synonyms: Labhart Willi Prader Fanconi syndrome; Labhart Willi Syndrome; Prader Labhart Willi Syndrome; PWS; Royer's Syndrome; Royers Syndrome
Parent terms: is a chromosomal disease; is a intellectual disability; is a syndrome; is a Multiple Abnormalities; is a obesity
Child terms with annotated genes: Schaaf-Yang syndrome (2)
Evidence codes: IEA electronic annotation

Associated genes (6):
- ghrl (ghrelin): marker via orthology, IEA based on GHRL (Hsa)
- htr2c (5-hydroxytryptamine (serotonin) receptor 2C, G protein-coupled): implicated via orthology, IEA based on Htr2c (Mmu)
- frat2 (FRAT regulator of Wnt signaling pathway 2): implicated via orthology, IEA based on Peg12 (Mmu)
- snrpb (small nuclear ribonucleoprotein polypeptides B and B1): implicated via orthology, IEA based on SNRPN (Hsa); IEA based on Snrpn (Mmu)
- nsmce3 (NSE3 homolog, SMC5-SMC6 complex component): implicated via orthology, IEA based on Magel2 (Mmu), Ndn (Mmu)
- hcrt (hypocretin (orexin) neuropeptide precursor): marker via orthology, IEA based on HCRT (Hsa)

Further genes annotated to more specific terms (1):
- cyfip1 (cytoplasmic FMR1 interacting protein 1)
